GO term: amino acid transmembrane transporter activity
Species: Mus musculus
Database: Gene Ontology annotations
Description: Enables the transfer of amino acids from one side of a membrane to the other. Amino acids are organic molecules that contain an amino group and a carboxyl group.
Identifier: GO:0015171
Synonyms: amino acid permease activity
Parent terms: is a transmembrane transporter activity
Child terms with annotated genes: glutamate-gated receptor activity (18); amino acid:monoatomic cation symporter activity (31); acidic amino acid transmembrane transporter activity (20); basic amino acid transmembrane transporter activity (20); neutral L-amino acid transmembrane transporter activity (44); L-amino acid transmembrane transporter activity (71); gamma-aminobutyric acid transmembrane transporter activity (11); D-amino acid transmembrane transporter activity (1); arginine:ornithine antiporter activity (2); methionine transmembrane transporter activity (1); 5-aminolevulinic acid transmembrane transporter activity (1); amino acid:monoatomic cation antiporter activity (5); S-adenosyl-L-methionine:S-adenosyl-L-homocysteine antiporter activity (1)
Aspect: molecular function
Evidence codes: IBA biological aspect of ancestor; IDA direct assay; IEA electronic annotation; ISO sequence orthology; ISS sequence or structural similarity

Genes annotated directly (11):
- Slc7a4 (solute carrier family 7 (cationic amino acid transporter, y+ system), member 4): enables, IBA; IEA
- Slc6a20a (solute carrier family 6 (neurotransmitter transporter), member 20A): enables, IDA PMID:15689184; ISO
- Slc38a9 (solute carrier family 38, member 9): enables, ISS; IEA; ISO
- Slc6a20b (solute carrier family 6 (neurotransmitter transporter), member 20B): enables, ISO
- AU018091 (expressed sequence AU018091): enables, IBA
- Slc7a12 (solute carrier family 7 (cationic amino acid transporter, y+ system), member 12): enables, IDA PMID:11591708
- Slc38a2 (solute carrier family 38, member 2): enables, IDA PMID:17003038; IEA; ISO
- Slc7a2 (solute carrier family 7 (cationic amino acid transporter, y+ system), member 2): enables, ISO
- Slc7a14 (solute carrier family 7 (cationic amino acid transporter, y+ system), member 14): enables, IBA; IEA
- Slc7a15 (solute carrier family 7 (cationic amino acid transporter, y+ system), member 15): enables, IDA PMID:15757906
- Slc7a3 (solute carrier family 7 (cationic amino acid transporter, y+ system), member 3): enables, IBA

Genes annotated directly: enables, IEA; ISO (6):
Slc16a2, Slc22a4, Slc6a13, Slc6a6, Slc7a1, Slc7a8

Genes annotated directly: enables, ISO; IEA (4):
- Slc38a4 (solute carrier family 38, member 4)
- Slc38a5 (solute carrier family 38, member 5)
- Slc7a5 (solute carrier family 7 (cationic amino acid transporter, y+ system), member 5)
- Slc7a9 (solute carrier family 7 (cationic amino acid transporter, y+ system), member 9)

Shown not to apply (1):
- Pdpn (podoplanin): enables, IDA PMID:12032185

Further genes annotated to more specific terms (87):
Slc43a1, Slc38a11, Slc1a2, Sfxn3, Slc25a13, Slc36a2, Slc66a1, Slc6a5, Grin2c, Slc3a2, Gria2, Grik5, Slc17a7, Slc25a12, Grin3a, Slc38a10, Grin3b, Slc17a8, Slc47a2, Slc6a19, Slc36a4, Slc6a8, Slc36a3, Slc47a1, Slc43a2,
Slc38a7, Grik3, Slc1a1, Gria3, Grik1, Grin1, Slc1a4, Nherf1, Slc7a11, Ucp2, Slc25a2, Slc6a1, Grin2b, Slc25a38, Ctns, Grik2, Slc25a15, Slc32a1, Slc15a4, Tmem44, Slc25a45, Gria1, Slc38a3, Grid1, Slc22a2,
Sfxn1, Slc38a8, Slc17a6, Slc6a12, Slc1a6, Slc1a7, Slc6a9, Slc7a13, Slc25a26, Slc6a14, Slc7a6, Slc6a11, Slc6a18, Slc38a1, Slc25a22, Grid2, Slc25a18, Grik4, Slc36a1, Slc25a29, Grin2d, Gria4, Mfsd12, Slc7a10, Slc38a6,
Nat3, Slc1a3, Tspo2, Slc6a7, Slc13a3, Grin2a, Slc3a1, Slc1a5, Slc6a15, Slc16a10, Slc6a17, Slc7a7
